Relations of Homo sapiens TCF7 in curated interaction databases, through Pathway Commons

TCF7 interacts with ATF2 (BIND) [PMID 15546613]; BCL11B (BioGRID) [PMID 33961781]; BCR (IntAct) [PMID 16442529]; BTF3 (BioGRID) [PMID 33644029]; CBFB (BioGRID) [PMID 31253590]; CDC6 (BIND) [PMID 16109380]; CSNK2A1 (BIND) [PMID 15893730]; CSNK2B (BIND) [PMID 15893730]; CTBP2 (BioGRID) [PMID 30585266]; CTDP1 (BIND) [PMID 15893730]; CTNNB1 (IntAct/BioGRID) [PMID 16442529, 17510365, 19358846, 25678599, 27684187]; CUL4A (BioGRID) [PMID 30945288]; DAZAP2 (BioGRID) [PMID 19304756]; DR1 (BIND) [PMID 15893730]; DRAP1 (BIND) [PMID 15893730]; E2F1 (BIND) [PMID 15706352]; E2F2 (BIND) [PMID 15706352]; E2F3 (BIND) [PMID 15706352]; E2F4 (BIND) [PMID 11799067, 15525513, 15706352, 15782160]; ERCC3 (BIND) [PMID 15893730]; FN1 (BioGRID) [PMID 33961781]; FOXM1 (BIND) [PMID 15654331]; GTF2F1 (BIND) [PMID 15893730]; JUN (BIND) [PMID 15546613]; KDM5A (BIND) [PMID 15949438].
TCF7 interacts with MAN2B2 (BioGRID) [PMID 33961781]; MCM5 (BIND) [PMID 16109380]; MED23 (BIND) [PMID 15893730]; MLLT11 (IntAct) [PMID 26079538]; MYC (BIND) [PMID 15944709]; NR3C1 (BioGRID) [PMID 31182584]; ORC1 (BIND) [PMID 16109380]; ORC2 (BIND) [PMID 16109380]; ORC4 (BIND) [PMID 16109380]; PJA2 (BioGRID) [PMID 30021253]; POLR2A (BIND) [PMID 15899964]; POLR2D (BIND) [PMID 15893730]; RB1 (BIND) [PMID 15949438]; RBFOX3 (BioGRID) [PMID 33961781]; RBL2 (BIND) [PMID 15525513, 15949438]; RHOBTB1 (BIND) [PMID 15949438]; RUNX3 (IntAct) [PMID 18772112]; SS18L1 (IntAct/BioGRID) [PMID 20211142]; STAT5A (BIND) [PMID 15735688]; SUB1 (BIND) [PMID 15893730]; TAF1 (BIND) [PMID 15899964]; TBP (BIND) [PMID 15893730]; TOP2A (BioGRID) [PMID 33961781]; UCHL5 (BioGRID) [PMID 28198400]; USP21 (BioGRID) [PMID 31488580].
TCF7 interacts with VSX1 (IntAct/BioGRID) [PMID 35140242]; ZMIZ1 (BioGRID) [PMID 26522984]; ZRANB1 (BioGRID) [PMID 35944360].